GO term: negative regulation of D-glucose import across plasma membrane
Species: Danio rerio
Database: Gene Ontology annotations
Description: Any process that stops, prevents, or reduces the frequency, rate or extent of the import of the hexose monosaccharide glucose into a cell.
Identifier: GO:0046325
Synonyms: down regulation of glucose import; down-regulation of glucose import; downregulation of glucose import; negative regulation of glucose import; negative regulation of glucose uptake
Parent terms: is a negative regulation of D-glucose transmembrane transport; is a regulation of D-glucose import across plasma membrane
Regulates: negatively regulates D-glucose import across plasma membrane
Aspect: biological process
Evidence codes: IEA electronic annotation

Genes annotated directly (1):
- pid1 (phosphotyrosine interaction domain containing 1): involved in, IEA
